Organism: Homo sapiens
Source: miEAA, miRPathDB GO Biological process mature

microRNAs (28):
hsa-miR-17-3p, hsa-miR-29a-3p, hsa-miR-646, hsa-miR-449a, hsa-miR-29b-3p, hsa-miR-205-5p, hsa-miR-155-3p, hsa-miR-497-5p, hsa-miR-26a-5p, hsa-miR-193a-3p, hsa-miR-6774-5p, hsa-miR-543, hsa-miR-744-5p, hsa-miR-34a-3p, hsa-miR-193b-3p, hsa-miR-892b, hsa-miR-34a-5p, hsa-miR-145-5p, hsa-miR-138-5p, hsa-miR-181b-5p, hsa-miR-181c-5p, hsa-miR-126-3p, hsa-miR-509-3-5p, hsa-miR-214-3p, hsa-miR-181a-5p,
hsa-miR-22-3p, hsa-miR-200a-3p, hsa-miR-29c-3p

microRNA set: negative regulation of cell aging
